transcription coactivator activity
Schizosaccharomyces pombe, Gene Ontology annotations

A transcription coregulator activity that activates or increases the transcription of specific gene sets via binding to a DNA-binding transcription factor at a specific genomic locus, either on its own or as part of a complex. Coactivators often act by altering chromatin structure and modifications. For example, one class of transcription coactivators modifies chromatin structure through covalent modification of histones. A second class remodels the conformation of chromatin in an ATP-dependent fashion. A third class modulates interactions of DNA-bound DNA-binding transcription factors with other transcription coregulators. A fourth class of coactivator activity is the bridging of a DNA-binding transcription factor to the general (basal) transcription machinery. The Mediator complex, which bridges sequence-specific DNA binding transcription factors and RNA polymerase, is also a transcription coactivator.

Identifier: GO:0003713
Synonyms: transcription co-activator activity
Parent terms: is a transcription coregulator activity
Aspect: molecular function
Evidence codes: EXP inferred from experiment; IBA biological aspect of ancestor; IC inferred by curator; IDA direct assay; IEA electronic annotation; IMP mutant phenotype; ISO sequence orthology; TAS traceable author statement

Genes annotated directly (35):
- med31 (mediator complex subunit Med31): enables, TAS PMID:12471453
- mat1-Mc (M-specific transcription factor Mc): enables, IDA PMID:9233811
- med9 (protein Med9): enables, IC
- srb11 (cyclin CycC-like Srb mediator subunit Srb11): enables, IC PMID:10625684
- ifh1 (TOR signaling pathway transcriptional corepressor Ifh1): enables, IMP PMID:38051102
- sgf11 (SAGA complex deubiquitinating submodule subunit Sgf11): contributes to, IC | enables, IEA
- yox1 (MBF complex corepressor Yox1): enables, EXP (has input map1) PMID:19714215; EXP (has input SPOM_SPAC513.04) PMID:19714215; EXP (has input mfm1) PMID:19714215
- srb6 (mediator complex subunit Med22): enables, IDA (has input mcs6; part of positive regulation of transcription initiation by RNA polymerase II) PMID:10625684; EXP (part of transcription initiation at RNA polymerase II promoter) PMID:15182371
- med1 (mediator complex subunit Med1): enables, IDA (has input mcs6; part of positive regulation of transcription initiation by RNA polymerase II) PMID:10625684
- med6 (mediator complex subunit Med6): enables, IDA (has input mcs6; part of positive regulation of transcription initiation by RNA polymerase II) PMID:10625684; IBA
- pmc4 (mediator complex subunit Med4): enables, IC PMID:10625684
- srb4 (mediator complex subunit Med17): enables, IDA (has input mcs6; part of positive regulation of transcription initiation by RNA polymerase II) PMID:10625684; EXP (part of transcription initiation at RNA polymerase II promoter) PMID:15182371
- gcn5 (SAGA complex histone acetyltransferase catalytic subunit Gcn5): enables, IC
- lsd2 (histone demethylase SWIRM2): contributes to, EXP PMID:38181050
- srb10 (mediator complex cyclin-dependent protein kinase subunit Srb10): enables, IC PMID:10625684
- oxs1 (oxidative stress transcription coactivator/ribosome recycling protein Oxs1): enables, IDA (happens during cellular response to diamide) PMID:30181192; IBA
- med14 (mediator complex subunit Med14): enables, EXP (part of transcription initiation at RNA polymerase II promoter) PMID:15182371
- med10 (mediator complex subunit Med10): enables, TAS PMID:11572939
- rep1 (MBF transcription factor activator Rep1): enables, IMP (has input cdc10) PMID:11795845; EXP (has input cdc22) PMID:14648198; EXP (has input rec8) PMID:14648198; EXP (has input rec11) PMID:14648198
- ada2 (SAGA complex subunit Ada2): enables, IEA; IBA
- rep2 (transcriptional activator MBF subunit Rep2): enables, IDA (has input cdc10) PMID:7588609
- SPOM_SPAC29B12.11C (WW domain-binding protein): enables, IEA; IBA
- grx4 (CIA machinery monothiol glutaredoxin Grx4): contributes to, EXP (has input fep1; part of cellular response to iron ion starvation; part of positive regulation of transcription by RNA polymerase II) PMID:37923140
- pmc3 (mediator complex subunit Med27): enables, IDA (has input mcs6; part of positive regulation of transcription initiation by RNA polymerase II) PMID:10625684
- phf2 (Lsd1/2 complex PHD finger domain-containing protein Phf2): contributes to, EXP PMID:38181050
- med8 (RNA polymerase II mediator complex subunit Med8): enables, IDA (has input mcs6; part of positive regulation of transcription initiation by RNA polymerase II) PMID:10625684; EXP (part of transcription initiation at RNA polymerase II promoter) PMID:15182371
- rox3 (mediator complex subunit Med19): enables, EXP (part of transcription initiation at RNA polymerase II promoter) PMID:15182371; IBA
- mga2 (IPT/TIG ankyrin repeat-containing transcription regulator): enables, EXP (has input cbf11; part of lipid metabolic process) PMID:39652606
- med18 (mediator complex subunit Med18): enables, IDA (has input mcs6; part of positive regulation of transcription initiation by RNA polymerase II) PMID:10625684
- sus1 (SAGA complex deubiquitinating submodule subunit, TREX complex subunit Sus1): enables, IEA; IBA
- sub1 (transcription coactivator PC4): enables, IDA PMID:18459978; IEA; IBA
- ubp8 (SAGA complex ubiquitin Ubp8): enables, IC
- srb7 (mediator complex subunit Med21): enables, IDA (has input mcs6; part of positive regulation of transcription initiation by RNA polymerase II) PMID:10625684
- fra2 (iron-sensor Fra2): contributes to, EXP (has input fep1; part of cellular response to iron ion starvation; part of positive regulation of transcription by RNA polymerase II) PMID:37923140
- med7 (mediator complex subunit Med7): enables, IDA (has input mcs6; part of positive regulation of transcription initiation by RNA polymerase II) PMID:10625684; IBA

Genes annotated directly: enables, IBA (10):
laf1, taf6, hfi1, laf2, adn3, taf9, ngg1, med13, med20, adn2

Genes annotated directly: contributes to, IC (7):
- spt7 (SAGA complex bromodomain subunit Spt7)
- taf12 (SAGA complex/transcription factor TFIID complex subunit A Taf12)
- taf5 (transcription initiation factor TFIID subunit 5)
- sgf29 (SAGA complex subunit Sgf29)
- taf10 (SAGA complex/transcription factor TFIID complex subunit Taf10)
- sgf73 (SAGA complex deubiquitinating submodule subunit Sgf73)
- tra1 (SAGA complex, phosphatidylinositol pseudokinase subunit Tra1)

Genes annotated directly: enables, ISO (7):
- mbf1 (multiprotein bridging factor Mbf1)
- med11 (mediator complex subunit Med11)
- med15 (mediator complex subunit Med15)
- spt20 (SAGA complex subunit Spt20)
- spt3 (SAGA complex subunit Spt3)
- spt8 (SAGA complex subunit Spt8)
- srb8 (mediator complex subunit Med12)
